Transcription factor: SOX6 (SRY-box transcription factor 6)
Species: Homo sapiens
Database: ChEA3 tissue library, retina
Content: genes co-expressed with the factor in samples of this tissue

Co-expressed genes (300):
GAB1, MTSS1, LRP8, TRPM3, TSHZ2, SGK3, NPFFR1, SCAI, OPCML, PLEKHH1, HOMER2, AHCYL2, NCAM2, MINDY1, SPATA13, TSPAN31, SLC4A5, CNDP1, KLHL3, USP46, MYRIP, ITGB8, ZNF649, KREMEN1, CYP4V2,
RNLS, TSPYL3, FAM13A, BEST1, SETMAR, RNF103, ATP13A4, INTS6, MYH8, FLVCR2, SLC16A10, PGCKA1, ZNF626, MISO1, LCNL1, RPL23AP87, JCAD, HNF4A, ARHGEF37, SCGB1D2, MTND4P12, AC093642.5, USP51, GDF11, MAP3K15,
ELP1, VPS33B, PLA1A, LEPROTL1, EPHX2, BMP8B, AADACL4, SLC7A2, CCDC160, SESN3, POPDC2, TMEM229B, GRIK4, FAM78B, FYB2, RASGRP3, GALC, SLC51B, DAAM1, SLC46A1, EFR3B, ZNF542P, HVCN1, BKGD, LIPG,
MYLIP, NWD1, CHDH, DTNA, CAPN3, TGDS, HPN, DCT, DYNC2LI1, SERPINE3, RNF130, ASAH1, SLC39A12, GDPD4, RPL23AP7, PRLR, SGCG, CEP63, MAOB, PLCL1, ZNF486, BMP7, TRPM1, ARHGEF6, DAND5,
RASL12, ACSS1, SIAH1, TLR5, MOG, USP6, SERPINF1, RORC, PNPLA3, CYP4F23P, UMODL1, SLC6A13, ZFAND5, PPM1K, TMEM192, GGA2, FLRT1, MAGEH1, TYRP1, ZNF785, ITGA9, C1S, FLRT3, STIM2, VWA5A,
CNGB3, PTN, RDH11, SLC6A12, NELL2, SLC33A1, STRIP2, PNPLA4, CTD-2554C21.2, SLC35A5, LIMD1, RPL23AP96, ASRGL1, ERP44, EDA, PARM1, LAMA2, LINGO2, PPP1R13B, DENND2A, DDX4, AARD, TBC1D30, IL11RA, CYP39A1,
RPL23AP49, LIPF, TRAFD1, RCHY1, MASP1, CYYR1, ST6GALNAC2, CDH19, NEO1, ZNF554, ZNF843, H1-9P, SARAF, CTBS, ATP8A1, SCNN1B, ARMH4, HEMK2, TDRP, FAHD2CP, PEX5, ZNF329, SNTB1, TTYH2, NANOS1,
ZNF570, ZNF677, NCKAP5, GUCY2C, ERMN, SLC2A12, GOT2P2, ZNF555, FAM174B, GJB1, CCDC178, LRAT, GTF2IRD2, DSTYK, RBMXL1, PPFIBP2, PABPC5, FGFR2, C14orf180, N4BP2L1, TMEM235, S1PR5, CRYBG1, SYT17, LMBRD1,
VPS41, SOX5, BCO1, EIF4EBP2, GCLC, UNC5B, F11, PIGP, ARSD, C1R, SLC25A30, SLC39A6, HRH2, SLC44A3, CSPG5, RNASEL, CPT2, ALDH6A1, CRPPA, GOT2P3, PRDM11, ACACB, FNIP2, COLEC12, GH1,
PPARA, CUBN, RBM47, SASH1, NUDT16, SLC13A3, PANK1, SMOC2, GRAMD2A, HIF3A, RGMA, SHANK2, CLCN2, RPS23P4, ENOX1, GPR180, GHR, WDR5B, L3MBTL4, PLD5, YIPF7, KY, MROH7-TTC4, RNASE1, APLN,
ARNT2, CLYBL, PDGFD, PCDHA10, RP11-159J3.1, ADD3, PCDH18, TMEM116, GNA14, ZNF285, ABCC11, IFNL4, CEP68, ST8SIA4, ADSS1, GSTA8P, C22orf31, MFAP3L, AXIN2, RP11-240B13.2, ENPP2, CYP7B1, CIMIP6, USP33, ABI2,
LGMNP1, RPL23AP45, TMEM91, CACNA1C, ARHGAP20, IFT172, SULT1C4, ACAT1, TBCK, RP11-644F5.10, PAAF1, CCDC8, TOR1AIP1, PLAAT5, C2orf80, TMEM86A, TMEM17, ZNF546, NEDD4L, SLC5A5, ZNF614, MED28, EPB41L4B, LHFPL6, PLIN4
